Gene list: glutathione-mediated detoxification
Species: Homo sapiens
Database: Harmonizome dataset HumanCyc Pathways
Link: http://humancyc.org/HUMAN/NEW-IMAGE?type=PATHWAY&object=PWY-4061
Set type: pathway
Association: protein-pathway associations from curated pathways
Measurement: association by literature curation

Genes (20):
- ANPEP (alanyl aminopeptidase, membrane)
- GGH (gamma-glutamyl hydrolase)
- GSTA1 (glutathione S-transferase alpha 1)
- GSTA2 (glutathione S-transferase alpha 2)
- GSTA3 (glutathione S-transferase alpha 3)
- GSTA4 (glutathione S-transferase alpha 4)
- GSTA5 (glutathione S-transferase alpha 5)
- GSTK1 (glutathione S-transferase kappa 1)
- GSTM1 (glutathione S-transferase mu 1)
- GSTM2 (glutathione S-transferase mu 2)
- GSTM3 (glutathione S-transferase mu 3)
- GSTM4 (glutathione S-transferase mu 4)
- GSTM5 (glutathione S-transferase mu 5)
- GSTO2 (glutathione S-transferase omega 2)
- GSTP1 (glutathione S-transferase pi 1)
- GSTT1 (glutathione S-transferase theta 1)
- GSTZ1 (glutathione S-transferase zeta 1)
- MGST1 (microsomal glutathione S-transferase 1)
- MGST2 (microsomal glutathione S-transferase 2)
- MGST3 (microsomal glutathione S-transferase 3)
